Gene list: increased lean body mass
Species: Mus musculus (genes given as human orthologs)
Database: Harmonizome dataset MPO Gene-Phenotype Associations
Description: greater amount of the fat-free physical bulk or volume of the body including all its components except adipose (fat) tissue (Mammalian Phenotype Ontology, MP_0003960)
Link: http://www.informatics.jax.org/searches/Phat.cgi?id=MP:0003960
Set type: phenotype
Association: gene-phenotype associations from phenotyping studies of knockout mice
Measurement: association by various assays depending on phenotype

Genes (70):
- ACOT13 (acyl-CoA thioesterase 13)
- AGL (amylo-alpha-1,6-glucosidase and 4-alpha-glucanotransferase)
- ANKRD26 (ankyrin repeat domain 26)
- ATP8A1 (ATPase phospholipid transporting 8A1)
- BCAT2 (branched chain amino acid transaminase 2)
- BSCL2 (BSCL2 lipid droplet biogenesis associated, seipin)
- CAND2 (cullin associated and neddylation dissociated 2 (putative))
- CAVIN1 (caveolae associated protein 1)
- CBL (Cbl proto-oncogene)
- CBX6 (chromobox 6)
- CD14 (CD14 molecule)
- CD200 (CD200 molecule)
- CEACAM1 (CEA cell adhesion molecule 1)
- CELSR1 (cadherin EGF LAG seven-pass G-type receptor 1)
- CHRNA9 (cholinergic receptor nicotinic alpha 9 subunit)
- CISD2 (CDGSH iron sulfur domain 2)
- COL1A1 (collagen type I alpha 1 chain)
- CYP20A1 (cytochrome P450 family 20 subfamily A member 1)
- DDR2 (discoidin domain receptor tyrosine kinase 2)
- DLL1 (delta like canonical Notch ligand 1)
- ELMOD1 (ELMO domain containing 1)
- EPB41L5 (erythrocyte membrane protein band 4.1 like 5)
- ERP44 (endoplasmic reticulum protein 44)
- ESRRA (estrogen related receptor alpha)
- FAM117B (family with sequence similarity 117 member B)
- FBXO11 (F-box protein 11)
- FGF21 (fibroblast growth factor 21)
- FTO (FTO alpha-ketoglutarate dependent dioxygenase)
- GNAS (GNAS complex locus)
- GPR21 (G protein-coupled receptor 21)
- GPR22 (G protein-coupled receptor 22)
- GRB10 (growth factor receptor bound protein 10)
- GSK3A (glycogen synthase kinase 3 alpha)
- KIAA1549L (KIAA1549 like)
- KLF15 (KLF transcription factor 15)
- L3MBTL2 (L3MBTL histone methyl-lysine binding protein 2)
- MC4R (melanocortin 4 receptor)
- MCHR1 (melanin concentrating hormone receptor 1)
- MECOM (MDS1 and EVI1 complex locus)
- METTL24 (methyltransferase like 24)
- MRAP2 (melanocortin 2 receptor accessory protein 2)
- MSTN (myostatin)
- MTARC2 (mitochondrial amidoxime reducing component 2)
- MYBPC3 (myosin binding protein C3)
- NDUFS3 (NADH:ubiquinone oxidoreductase core subunit S3)
- NOS1AP (nitric oxide synthase 1 adaptor protein)
- NXN (nucleoredoxin)
- PBX3 (PBX homeobox 3)
- PCNA (proliferating cell nuclear antigen)
- PITX3 (paired like homeodomain 3)
- PLIN1 (perilipin 1)
- PNLIP (pancreatic lipase)
- POMC (proopiomelanocortin)
- PYY (peptide YY)
- RETREG3 (reticulophagy regulator family member 3)
- ROR2 (ROR family WNT receptor 2)
- SERF1A (small EDRK-rich factor 1A)
- SERTAD2 (SERTA domain containing 2)
- SH3KBP1 (SH3 domain containing kinase binding protein 1)
- SIRT2 (sirtuin 2)
- SLC13A5 (solute carrier family 13 member 5)
- SMCO2 (single-pass membrane protein with coiled-coil domains 2)
- SNAP47 (synaptosome associated protein 47)
- TBC1D2B (TBC1 domain family member 2B)
- TRPC3 (transient receptor potential cation channel subfamily C member 3)
- UMOD (uromodulin)
- USH1C (USH1 protein network component harmonin)
- VGF (VGF nerve growth factor inducible)
- VIPR2 (vasoactive intestinal peptide receptor 2)
- XYLB (xylulokinase)
